# oral cavity carcinoma in situ

Organism: Xenopus laevis
Source: Alliance of Genome Resources disease annotations
Evidence codes: IEA electronic annotation

An in situ carcinoma of the oral cavity that is located in the epithelium. It is the most common cause of leukoplakia and associated with the development of squamous cell carcinoma.

Associated genes (2):
- nuf2.L (NDC80 kinetochore complex component NUF2 L homeolog): marker via orthology, IEA based on NUF2 (Hsa)
- nuf2.S (NDC80 kinetochore complex component NUF2 S homeolog): marker via orthology, IEA based on NUF2 (Hsa)

Identifier: DOID:0050610
Parent terms: is a head and neck carcinoma; is a mouth disease; is a oral cavity cancer; is a in situ carcinoma
